Organism: Homo sapiens
Source: Alliance of Genome Resources disease annotations
Evidence codes: IAGP association of genotype and phenotype

Associated genes (1):
- MRPS16 (mitochondrial ribosomal protein S16): implicated, IAGP

Disease: combined oxidative phosphorylation deficiency 2
A combined oxidative phosphorylation deficiency that has material basis in homozygous or compound heterozygous mutation in the MRPS16 gene on chromosome 10q22.2.
Identifier: DOID:0111483
Synonyms: agenesis of corpus callosum with dysmorphism and fatal lactic acidosis; COMBINED OXIDATIVE PHOSPHORYLATION DEFECT TYPE 2; COXPD2; MRPS16-RELATED CONDITION
Parent terms: is a autosomal recessive disease; is a combined oxidative phosphorylation deficiency; is a lactic acidosis; is a Agenesis of Corpus Callosum; is a Craniofacial Abnormalities
